polysaccharide biosynthetic process
Danio rerio, Gene Ontology annotations

The chemical reactions and pathways resulting in the formation of a polysaccharide, a polymer of many (typically more than 10) monosaccharide residues linked glycosidically.

Identifier: GO:0000271
Synonyms: glycan biosynthesis; glycan biosynthetic process; polysaccharide anabolism; polysaccharide biosynthesis; polysaccharide formation; polysaccharide synthesis
Parent terms: is a polysaccharide metabolic process; is a macromolecule biosynthetic process; is a carbohydrate biosynthetic process
Child terms with annotated genes: glucan biosynthetic process (11)
Aspect: biological process
Evidence codes: IBA biological aspect of ancestor

Genes annotated directly (1):
- has3 (hyaluronan synthase 3): involved in, IBA

Further genes annotated to more specific terms (11):
- gys2 (glycogen synthase 2)
- ppp1r3ca (protein phosphatase 1, regulatory subunit 3Ca)
- gbe1b (1,4-alpha-glucan branching enzyme 1b)
- agla (amylo-alpha-1,6-glucosidase and 4-alpha-glucanotransferase a)
- ugp2a (UDP-glucose pyrophosphorylase 2a)
- gyg2 (glycogenin 2)
- epm2a (EPM2A glucan phosphatase, laforin)
- gbe1a (1,4-alpha-glucan branching enzyme 1a)
- ugp2b (UDP-glucose pyrophosphorylase 2b)
- aglb (amylo-alpha-1,6-glucosidase and 4-alpha-glucanotransferase b)
- ppp1r3cb (protein phosphatase 1, regulatory subunit 3Cb)
